microvillus membrane
Gallus gallus, Gene Ontology annotations

The portion of the plasma membrane surrounding a microvillus.

Identifier: GO:0031528
Parent terms: is a cell projection membrane; part of microvillus
Aspect: cellular component
Evidence codes: IBA biological aspect of ancestor; IDA direct assay; IEA electronic annotation; ISS sequence or structural similarity

Genes annotated directly (5):
- AMN (amnion associated transmembrane protein): is active in, IEA
- AMN1 (antagonist of mitotic exit network 1 homolog): is active in, IEA
- CUBN (cubilin): is active in, IEA
- PODXL (podocalyxin like): is active in, IBA | located in, IDA PMID:17311105
- SLC9A3R1 (SLC9A3 regulator 1): located in, ISS

Genes annotated directly: located in, IEA (11):
CDHR2, CTNNB1, ITGAV, ITGB3, PROM1, PROM1L, PROM2, SLC38A4, SLC6A6, SLC7A11, SLC7A5
